# chemical compound accumulation: increased (1-phosphatidyl-1D-myo-inositol 4-phosphate)

Organism: Saccharomyces cerevisiae S288C
Source: Saccharomyces Genome Database phenotype annotations

Genes whose perturbation gives this phenotype (2):
- PIK1 (1-phosphatidylinositol 4-kinase): overexpression, classical genetics, 2-fold increase relative to wildtype PMID:11566100
- SAC1 (phosphatidylinositol-3-phosphatase SAC1): null, classical genetics, 10-fold increase relative to wildtype PMID:10224048; null, classical genetics, accumulates at ER and vacuolar membranes PMID:15634212; conditional, classical genetics, permissive temperature, 6-8 fold increase in PI(4)P levels; similar results obtained when other P-loop residues are mutated  PMID:20389282; 1 more

Parent terms: is a chemical compound accumulation: increased
